Organism: Mus musculus
Source: Mouse Genome Informatics, Mammalian Phenotype annotations of single-gene genotypes

Genes whose perturbation gives this phenotype (3):
- Fshr (follicle stimulating hormone receptor): Fshr<tm1Saco>/Fshr<+> PMID:12135868
- Gclm (glutamate-cysteine ligase, modifier subunit): Gclm<tm1Tjka>/Gclm<tm1Tjka> PMID:26083875
- Ptk2b (PTK2 protein tyrosine kinase 2 beta): Ptk2b<em1Yank>/Ptk2b<em1Yank> PMID:32608523

Phenotype: increased follicle recruitment
greater frequency of the entry of arrested primordial follicles into the pool of growing follicles
Identifier: MP:0002678
Parent terms: is a abnormal ovarian folliculogenesis
